IER5 (Homo sapiens): relations recorded in MSigDB transcription factor motif sets

IER5 has its expression controlled by FOXD1; GTF2A1; GTF2A2; MAZ; MYB; PITX2; REL; RELA; TEAD1.